Organism: Saccharomyces cerevisiae S288C
Source: Gene Ontology annotations
Aspect: molecular function
Evidence codes: IBA biological aspect of ancestor; IDA direct assay; IEA electronic annotation; IMP mutant phenotype; ISS sequence or structural similarity

Genes annotated directly (9):
- AIM18 (Aim18p): enables, IDA PMID:36739946; IMP PMID:36739946
- AIM46 (Aim46p): enables, IDA PMID:36739946; IMP PMID:36739946
- DAP1 (Dap1p): enables, IDA PMID:15713626; IEA
- HMX1 (Hmx1p): enables, IBA
- SDH4 (succinate dehydrogenase membrane anchor subunit SDH4): enables, ISS; IBA
- SFH5 (Sfh5p): enables, IDA PMID:32780017
- SHH4 (protein SHH4): enables, IBA
- TDH3 (glyceraldehyde-3-phosphate dehydrogenase (phosphorylating) TDH3): enables, IMP PMID:30012884
- YNL234W (uncharacterized protein): enables, IDA PMID:9988749; IEA

Genes annotated directly: enables, IEA (18):
- CYT1 (ubiquinol--cytochrome-c reductase catalytic subunit CYT1)
- OLE1 (stearoyl-CoA 9-desaturase)
- BNA2 (dioxygenase BNA2)
- ERG11 (sterol 14-demethylase)
- CYC7 (cytochrome c isoform 2)
- ERG5 (C-22 sterol desaturase)
- DIT2 (putative cytochrome P450)
- CYC1 (cytochrome c isoform 1)
- MET5 (sulfite reductase (NADPH) subunit beta)
- AI2 (intron-encoded reverse transcriptase aI2)
- SCS7 (fatty acid alpha-hydroxylase)
- AI4 (intron-encoded DNA endonuclease aI4)
- AI3 (intron-encoded DNA endonuclease aI3)
- CYB2 (L-lactate dehydrogenase (cytochrome))
- CCP1 (cytochrome-c peroxidase)
- COX1 (cytochrome c oxidase subunit 1)
- AI5_ALPHA (intron-encoded DNA endonuclease aI5 alpha)
- YHB1 (flavohemoglobin)

Genes annotated directly: enables, IEA; IBA (4):
- CTA1 (catalase A)
- CTT1 (catalase T)
- CYB5 (Cyb5p)
- IRC21 (Irc21p)

GO term: heme binding
Binding to a heme, a compound composed of iron complexed in a porphyrin (tetrapyrrole) ring.
Identifier: GO:0020037
Synonyms: haem binding
Parent terms: is a tetrapyrrole binding
